Organism: Rattus norvegicus
Source: Alliance of Genome Resources disease annotations
Evidence codes: IEA electronic annotation

Associated genes (1):
- Prok2 (prokineticin 2): implicated via orthology, IEA based on PROK2 (Hsa)

Disease: hypogonadotropic hypogonadism 4 with or without anosmia
A hypogonadotropic hypogonadism that has material basis in heterozygous mutation in the prokineticin-2 gene (PROK2) on chromosome 3p13, sometimes in association with mutation in another gene.
Identifier: DOID:0090077
Synonyms: HH4; Kallmann syndrome 4; PROK2-RELATED CONDITION
Parent terms: is a autosomal dominant disease; is a Kallmann syndrome
